Organism: Pseudomonas aeruginosa PAO1
Source: Gene Ontology annotations
Aspect: molecular function
Evidence codes: IEA electronic annotation

Genes annotated directly (3):
- ada (O6-methylguanine-DNA methyltransferase): enables, IEA
- ogt (methylated-DNA--protein-cysteine methyltransferase): enables, IEA
- PA3596 (methylated-DNA--protein-cysteine methyltransferase): enables, IEA

GO term: methylated-DNA-[protein]-cysteine S-methyltransferase activity
Catalysis of the reaction: DNA (containing 6-O-methylguanine) + (protein)-L-cysteine = DNA (without 6-O-methylguanine) + protein S-methyl-L-cysteine.
Identifier: GO:0003908
Synonyms: DNA-6-O-methylguanine:[protein]-L-cysteine S-methyltransferase activity; MGMT
Parent terms: is a S-methyltransferase activity; is a protein methyltransferase activity
